# digestive tract morphogenesis (GO:0048546)

Organism: Caenorhabditis elegans
Source: WormEnrichr library GO Biological Process GeneRIF Predicted zscore
Set type: genes predicted for the term from their co-expression with genes already linked to it

Genes (200):
zoo-1, sup-12, jmjd-3.1, egl-44, miz-1, syg-2, madd-2, exc-5, F43B10.1, pan-1, dep-1, dys-1, afd-1, scd-1, zag-1, sup-37, sdn-1, kpc-1, aex-3, unc-83, grk-1, dnbp-1, F46H5.4, rsf-1, vab-3,
sdpn-1, unc-115, lrch-1, R04E5.8, nhr-1, cbp-1, frm-7, F10G8.8, attf-4, apl-1, F52G3.1, daf-19, rrc-1, atgp-1, ebax-1, exc-7, tlp-1, soc-2, gogo-1, mig-38, F33G12.6, atf-6, frm-2, C06B8.7, alg-1,
C11E4.6, T28D6.4, C17H11.6, C05A9.2, F26F12.3, wdfy-3, unc-44, unc-73, agr-1, wdr-62, pry-1, clc-8, acy-3, ZC190.4, mig-15, bed-2, lrk-1, rig-3, hif-1, sax-3, zfh-2, F57A8.1, dre-1, Y75B8A.6, efn-2,
let-526, kin-20, Y64G10A.7, ajm-1, jac-1, smp-1, dsh-1, nhr-25, bug-1, arrd-25, rgl-1, dpy-21, toca-1, crb-1, magi-1, ddr-2, lron-11, syg-1, plx-2, egl-19, ptp-3, tmc-2, unc-70, hlh-30, nhr-46,
dgn-1, zfp-1, dlg-1, rpm-1, tag-278, lin-17, blmp-1, cdh-9, gfrl-1, K09F5.6, rig-1, R03H10.2, syd-2, gldi-9, cgef-1, ceh-20, ncam-1, dex-1, syd-9, myrf-2, F11D5.1, C35E7.4, kin-29, gid-2, slo-1,
igcm-1, unc-14, set-19, lgl-1, ceh-6, fln-2, B0198.3, klc-2, hpk-1, pes-4, gei-8, aat-3, vav-1, inx-1, puf-9, eri-12, dpy-23, apa-2, din-1, deb-1, jph-1, bam-2, W03G11.4, sor-1, lin-59,
tsp-14, magu-2, ced-11, hlb-1, pha-4, nsy-1, tol-1, frm-3, sem-4, mec-8, tln-1, egl-30, W06H8.6, ftt-2, frm-5.1, ptp-1, prmn-1, unc-112, nhr-3, toe-4, T13H5.1, shn-1, lit-1, ztf-6, unc-5,
mig-10, asd-2, unc-53, sma-9, nlr-1, ttyh-1, uig-1, chd-7, spc-1, ptrn-1, dip-2, hda-4, inx-5, ZK287.1, ldb-1, ttx-1, M02E1.1, Y67D8C.9, F14B8.5, gap-2, cdh-3, grdn-1, F53B3.5, cdh-1, ncx-3
